Gene list: Taurine
Species: Homo sapiens
Database: Harmonizome dataset CTD Gene-Chemical Interactions
Description: An amino sulfonic acid that is the 2-amino derivative of ethanesulfonic acid. It is a naturally occurring amino acid derived from methionine and cysteine metabolism. (Chemical Entities of Biological Interest Ontology, CHEBI_15891)
Link: http://ctdbase.org/detail.go?type=chem&acc=D013654
Set type: chemical
Association: gene-chemical associations by manual literature curation
Measurement: association by literature curation

Genes (54):
APAF1, NOS2, MITF, IRS1, ALAD, PARP1, CGA, AGT, HSD17B1, CASP3, MAPK1, PRKCA, CAT, MPO, TGFB1, BCL2, IL1B, STAR, XDH, SLC2A4, DCT, MAPK3, IKBKB, LDHC, SLC2A2,
BCL2L11, MTOR, TYR, ABCB11, CYP2E1, G6PD, TNF, PRKCD, ABCC2, NFKBIA, CASP9, FSHB, GLRA1, CYCS, BCL2L1, INSR, GSR, TYRP1, GPT, BAD, LHB, ICAM1, SDHA, AGTR2, RELA,
FAS, BAX, CHUK, IL6
